# craniosynostosis

Organism: Mus musculus
Source: Rat Genome Database disease ontology annotations
Evidence codes: IAGP association of genotype and phenotype; IMP mutant phenotype; ISO sequence orthology

A synostosis that results in premature fusion located in skull.

Genes annotated directly (124):
- Ptpn11 (protein tyrosine phosphatase, non-receptor type 11): ISO from ClinVar PMID:11992261
- Zic1 (zinc finger protein of the cerebellum 1): ISO from CTD; ISO from ClinVar PMID:25741868
- Arid1b (AT-rich interaction domain 1B): ISO from ClinVar PMID:21801163
- Fgfr1 (fibroblast growth factor receptor 1): IMP PMID:10942429; ISO from CTD; ISO from ClinVar PMID:10629055
- Wdr35 (WD repeat domain 35): ISO from CTD PMID:20817137
- Tcf12 (transcription factor 12): ISO from CTD PMID:23354436; ISO from ClinVar PMID:23354436
- Ddx3x (DEAD box helicase 3, X-linked): ISO from ClinVar PMID:22722829
- Cltc (clathrin heavy chain): ISO from ClinVar PMID:25741868
- Huwe1 (HECT, UBA and WWE domain containing 1): ISO from ClinVar PMID:25741868
- Ppp2r5d (protein phosphatase 2, regulatory subunit B', delta): ISO from ClinVar PMID:25741868
- Trio (triple functional domain (PTPRF interacting)): ISO from ClinVar PMID:25741868
- Pqbp1 (polyglutamine binding protein 1): ISO from ClinVar PMID:25741868
- Cul4b (cullin 4B): ISO from ClinVar PMID:10978355
- Naa15 (N(alpha)-acetyltransferase 15, NatA auxiliary subunit): ISO from ClinVar PMID:23665959
- Kat6a (K(lysine) acetyltransferase 6A): ISO from ClinVar PMID:25741868
- Afg2a (AFG2 AAA ATPase homolog A): ISO from ClinVar PMID:25741868
- C2cd3 (C2 calcium-dependent domain containing 3): ISO from ClinVar PMID:25741868
- Chd4 (chromodomain helicase DNA binding protein 4): ISO from ClinVar PMID:25741868
- Lama2 (laminin, alpha 2): ISO from ClinVar PMID:18700894
- Erf (Ets2 repressor factor): ISO from ClinVar PMID:17576681; ISO from CTD PMID:23354439; ISO from ClinVar PMID:23354439
- Comp (cartilage oligomeric matrix protein): ISO from ClinVar PMID:25741868
- Cacna2d1 (calcium channel, voltage-dependent, alpha2/delta subunit 1): ISO from ClinVar PMID:25741868
- Fbn1 (fibrillin 1): ISO from ClinVar PMID:25741868
- Pmpca (peptidase (mitochondrial processing) alpha): ISO from ClinVar PMID:25741868
- Prkar1a (protein kinase, cAMP dependent regulatory, type I, alpha): ISO from ClinVar PMID:21651393
- Alx4 (aristaless-like homeobox 4): ISO from CTD
- Nog (noggin): treatment, ISO PMID:19627528
- Bbs9 (Bardet-Biedl syndrome 9): ISO from CTD PMID:23160099 | susceptibility, ISO PMID:23160099
- Nell1 (NEL-like 1): ISO PMID:12235118; ISO from CTD PMID:14672347
- Por (cytochrome p450 oxidoreductase): ISO from ClinVar PMID:14758361
- Il11ra1 (interleukin 11 receptor subunit alpha 1): ISO from ClinVar PMID:25741868
- Tbck (TBC1 domain containing kinase): ISO from ClinVar PMID:25741868
- Slc35a2 (solute carrier family 35 (UDP-galactose transporter), member A2): ISO from ClinVar PMID:25741868
- Actg1 (actin, gamma, cytoplasmic 1): ISO from ClinVar PMID:25741868
- Dock7 (dedicator of cytokinesis 7): ISO from ClinVar PMID:17576681
- Slc39a14 (solute carrier family 39 (zinc transporter), member 14): ISO from ClinVar PMID:25741868
- Armc9 (armadillo repeat containing 9): ISO from ClinVar PMID:25741868
- Tbx6 (T-box 6): ISO from ClinVar PMID:28492532
- Bap1 (Brca1 associated protein 1): ISO from ClinVar PMID:25741868
- Fgfr2 (fibroblast growth factor receptor 2): IMP PMID:14499350; ISO from ClinVar PMID:10067911; ISO from ClinVar PMID:10076886; 4 more
- Ctnna1 (catenin alpha 1): ISO from ClinVar PMID:25741868
- Igf1r (insulin-like growth factor I receptor): ISO from ClinVar PMID:25741868
- Cacna1s (calcium channel, voltage-dependent, L type, alpha 1S subunit): ISO from ClinVar PMID:25741868
- Rnaseh2a (ribonuclease H2, large subunit): ISO from ClinVar PMID:25741868
- Trpm3 (transient receptor potential cation channel, subfamily M, member 3): ISO from ClinVar PMID:25741868
- Tgfb3 (transforming growth factor, beta 3): ISO from ClinVar PMID:25741868
- Vars2 (valyl-tRNA synthetase 2, mitochondrial): ISO from ClinVar PMID:25741868
- Kcnq2 (potassium voltage-gated channel, subfamily Q, member 2): ISO from ClinVar PMID:25741868
- Msx2 (msh homeobox 2): IAGP from MouseDO; ISO PMID:8968743
- Foxg1 (forkhead box G1): ISO from ClinVar PMID:28492532
- Ift122 (intraflagellar transport 122): ISO from CTD PMID:20493458; ISO from ClinVar PMID:23826986
- Ahdc1 (AT hook, DNA binding motif, containing 1): ISO from ClinVar PMID:25741868
- Frem1 (Fras1 related extracellular matrix protein 1): ISO from CTD
- H3f3a (H3.3 histone A): ISO from ClinVar PMID:25741868
- Ezh2 (enhancer of zeste 2 polycomb repressive complex 2 subunit): ISO from CTD PMID:26424790
- Tafazzin (tafazzin, phospholipid-lysophospholipid transacylase): ISO from ClinVar PMID:25741868
- Lmna (lamin A): ISO from ClinVar PMID:10080180
- Ctsk (cathepsin K): ISO from ClinVar PMID:10074491
- Fgd1 (FYVE, RhoGEF and PH domain containing 1): ISO from ClinVar PMID:14560308
- Pax3 (paired box 3): ISO from ClinVar PMID:25741868
- Axin2 (axin 2): IAGP from MouseDO; ISO from ClinVar PMID:25741868
- Kras (Kras proto-oncogene, GTPase): ISO from ClinVar PMID:17056636
- Crebbp (CREB binding protein): ISO from ClinVar PMID:25741868
- Cit (citron): ISO from ClinVar PMID:25741868
- Sptan1 (spectrin alpha, non-erythrocytic 1): ISO from ClinVar PMID:25741868
- Nav3 (neuron navigator 3): ISO from ClinVar PMID:25741868
- Nfia (nuclear factor I/A): ISO from ClinVar PMID:25741868
- Fgfr3 (fibroblast growth factor receptor 3): ISO from ClinVar PMID:10053006; ISO from ClinVar PMID:10094188; ISO PMID:11467490
- Nipbl (NIPBL cohesin loading factor): ISO from ClinVar PMID:15318302
- Lrp5 (low density lipoprotein receptor-related protein 5): ISO from ClinVar PMID:25741868
- Cyp26b1 (cytochrome P450, family 26, subfamily b, polypeptide 1): ISO from ClinVar PMID:25741868
- Flt4 (FMS-like tyrosine kinase 4): ISO from ClinVar PMID:19002718
- Asxl3 (ASXL transcriptional regulator 3): ISO from ClinVar PMID:25741868
- Amer1 (APC membrane recruitment 1): ISO from ClinVar PMID:25741868
- Pogz (pogo transposable element with ZNF domain): ISO from ClinVar PMID:25741868
- Epg5 (ectopic P-granules 5 autophagy tethering factor): ISO from ClinVar PMID:25741868
- Myh7 (myosin, heavy polypeptide 7, cardiac muscle, beta): ISO from ClinVar PMID:25741868
- Alpl (alkaline phosphatase, liver/bone/kidney): ISO from ClinVar PMID:25741868
- Gnas (GNAS complex locus): ISO from ClinVar PMID:11600516
- Wdr44 (WD repeat domain 44): ISO from ClinVar PMID:25741868
- Mecp2 (methyl CpG binding protein 2): ISO from ClinVar PMID:10508514
- Hnrnpk (heterogeneous nuclear ribonucleoprotein K): ISO from ClinVar PMID:25741868
- Bcor (BCL6 interacting corepressor): ISO from ClinVar PMID:25741868
- Satb2 (special AT-rich sequence binding protein 2): ISO from ClinVar PMID:25741868
- Cdkl2 (cyclin dependent kinase like 2): ISO from ClinVar PMID:25741868
- Rps6ka3 (ribosomal protein S6 kinase A3): ISO from ClinVar PMID:16199547
- Gldc (glycine decarboxylase): ISO from ClinVar PMID:25741868
- Tbx2 (T-box 2): ISO from ClinVar PMID:25741868
- Tlk2 (tousled-like kinase 2 (Arabidopsis)): ISO from ClinVar PMID:29861108
- Ezh1 (enhancer of zeste 1 polycomb repressive complex 2 subunit): ISO from ClinVar PMID:25741868
- Pacs1 (phosphofurin acidic cluster sorting protein 1): ISO from ClinVar PMID:25741868
- Kynu (kynureninase): ISO from ClinVar PMID:25741868
- Ehmt1 (euchromatic histone methyltransferase 1): ISO from ClinVar PMID:25741868
- Setd5 (SET domain containing 5): ISO from ClinVar PMID:25741868
- Creld1 (cysteine-rich with EGF-like domains 1): ISO from ClinVar PMID:25741868
- Kmt5b (lysine methyltransferase 5B): ISO from ClinVar PMID:25741868
- Dhrs3 (dehydrogenase/reductase 3): ISO from ClinVar PMID:25741868
- Chd7 (chromodomain helicase DNA binding protein 7): ISO from ClinVar PMID:16169932
- Cdkl5 (cyclin dependent kinase like 5): ISO from ClinVar PMID:16330482; ISO from ClinVar PMID:18414213
- Inpp5k (inositol polyphosphate 5-phosphatase K): ISO from ClinVar PMID:25741868
- Gsk3a (glycogen synthase kinase 3 alpha): ISO from ClinVar PMID:28492532
- Bcl11b (B cell leukemia/lymphoma 11B): ISO from ClinVar PMID:25741868
- Cacna1a (calcium channel, voltage-dependent, P/Q type, alpha 1A subunit): ISO from ClinVar PMID:10987655
- Trpm4 (transient receptor potential cation channel, subfamily M, member 4): ISO from ClinVar PMID:21887725
- Puf60 (poly-U binding splicing factor 60): ISO from ClinVar PMID:25741868
- Bmp2 (bone morphogenetic protein 2): ISO from CTD PMID:23160099
- Nsd2 (nuclear receptor binding SET domain protein 2): ISO from ClinVar PMID:25741868
- Map1b (microtubule-associated protein 1B): ISO from ClinVar PMID:25741868
- Tanc2 (tetratricopeptide repeat, ankyrin repeat and coiled-coil containing 2): ISO from ClinVar PMID:25741868
- Magel2 (MAGE family member L2): ISO from ClinVar PMID:25473036
- Trpv6 (transient receptor potential cation channel, subfamily V, member 6): ISO from ClinVar PMID:25741868
- Smad6 (SMAD family member 6): ISO from CTD; ISO from ClinVar PMID:25741868
- Pomt2 (protein-O-mannosyltransferase 2): ISO from ClinVar PMID:17576681
- Twist1 (twist basic helix-loop-helix transcription factor 1): ISO from ClinVar PMID:10094188; ISO from ClinVar PMID:10649491; ISO from CTD PMID:12221714; 1 more
- Kmt2a (lysine (K)-specific methyltransferase 2A): ISO from ClinVar PMID:25741868
- Runx2 (runt related transcription factor 2): ISO from ClinVar PMID:25741868
- Rab23 (RAB23, member RAS oncogene family): ISO from ClinVar PMID:25741868
- Msx1 (msh homeobox 1): ISO from ClinVar PMID:25741868
- Col4a1 (collagen, type IV, alpha 1): ISO from ClinVar PMID:25741868
- Tgfbr1 (transforming growth factor, beta receptor I): ISO from ClinVar PMID:25741868
- Efnb1 (ephrin B1): ISO from CTD PMID:15166289; ISO from ClinVar PMID:17576681
- Man2b1 (mannosidase 2, alpha B1): ISO from ClinVar PMID:21505070
- Galt (galactose-1-phosphate uridyl transferase): ISO from ClinVar PMID:25741868
- Flna (filamin, alpha): ISO from ClinVar PMID:25741868; ISO PMID:25873011

Genes annotated directly: ISO from ClinVar (24):
Med13l Wdr26 Atrx Cep63 Tcf4 Nfix Ophn1 Rac1 Sin3a Basp1 Mboat7 Mbd5 Phip Nrxn1 Snrnp200 Col27a1 Las1l Kmt2d Mtor Kat6b Nrxn3 Ankrd11 Unc80 Taf1

Further genes annotated to more specific terms (102):
P4hb Specc1l Fbn2 Zyg11b Tfap2b Gja1 Ednra Mmachc Pax1 Megf8 Actb Tgm1 Trrap Sf3b4 Tgfbr2 Hdlbp Abca3 Eftud2 Smad3 Polr1b Gli2 Zfp462 Trit1 Ift43 Hapln2
Gpc4 Klhl7 Kmt2c Csf1r Grin2b Myh3 Rps28 Ash1l Cilk1 Zic3 Ago2 Wdr19 Tgfb2 Masp1 Kif1a Chaf1a Cd96 Polr1c Ptch1 Nek9 Polr1d Ppp3ca Trps1 Kifbp Nbas
Ift140 Stat3 Cyp51 Adamtsl4 Frk Ogt Tcof1 Zswim6 Tuba1b Dmd Rps23 Dhodh Rnu12 Alg9 Polr1a Shh Cdc45 Smad2 Acox1 Cdk13 Sall1 Mylk Sec24d Spag17 Ep300
Sox11 Sf3b2 Col9a3 Slc39a13 Lmbr1 Ski Tsr2 Recql4 Npr2 Ryr1 Dchs1 Bag2 Med25 Psmd12 Gli3 Prrx1 Scn2a Foxi3 Cplane1 Tmpo Kansl1 Leo1 Cnpy2 Asxl1 Adgrv1
Prmt7 Colec11

Identifier: DOID:2340
Synonyms: acrocephaly; Brachycephaly; craniostenoses; Craniostenosis; craniosynostoses; Craniosynostosis, nonsyndromic unicoronal
Parent terms: is a synostosis; is a Craniofacial Abnormalities
Child terms with annotated genes: Loeys-Dietz syndrome (12); cranioectodermal dysplasia (7); Baller-Gerold syndrome (1); Beare-Stevenson cutis gyrata syndrome (1); Cole-Carpenter syndrome (2); 3MC syndrome 1 (2); Muenke syndrome (1); craniosynostosis 7 (2); craniosynostosis 6 (1); craniosynostosis 2 (1); craniosynostosis 1 (2); craniosynostosis 3 (10); craniosynostosis 4 (1); brachycephaly, trichomegaly, and developmental delay (1); craniosynostosis-scoliosis syndrome (1); frontonasal dysplasia 2 (1); Antley-Bixler syndrome (3); Jackson-Weiss syndrome (2); C syndrome (1); acrocephalosyndactylia (8); Crouzon syndrome (30); Craniosynostosis with Ectopia Lentis (1); Fine-Lubinsky Syndrome (3); Scaphocephaly, Maxillary Retrusion, and Impaired Intellectual Development (1); Gillessen-Kaesbach-Nishimura Dysplasia (1); Bohring Syndrome (2); Arthrogryposis, Cleft Palate, Craniosynostosis, and Impaired Intellectual Development (1); Craniosynostosis and Dental Anomalies (1); STRUCTURAL BRAIN ANOMALIES WITH IMPAIRED INTELLECTUAL DEVELOPMENT AND CRANIOSYNOSTOSIS (1); Craniosynostosis 5 (1); Craniosynostosis, Anal Anomalies, and Porokeratosis (1); Shprintzen-Goldberg Craniosynostosis (3); Nonsyndromic Trigonocephaly (2); Craniosynostosis Syndrome, Autosomal Recessive (64)
